Organism: Macaca mulatta
Source: Gene Ontology annotations
Aspect: molecular function
Evidence codes: IEA electronic annotation

Genes annotated directly: enables, IEA (16):
- ARID5A (AT-rich interaction domain 5A)
- MED1 (mediator complex subunit 1)
- TAF7 (TATA-box binding protein associated factor 7)
- GTF2B (general transcription factor IIB)
- MED12 (mediator complex subunit 12)
- TAF11 (TATA-box binding protein associated factor 11)
- MED30 (mediator complex subunit 30)
- TACC1 (transforming acidic coiled-coil containing protein 1)
- MED4 (mediator complex subunit 4)
- MED16 (mediator complex subunit 16)
- NCOA6
- MED13 (mediator complex subunit 13)
- BRD8 (bromodomain containing 8)
- PRMT2 (protein arginine methyltransferase 2)
- THRAP3
- GTF2H1 (general transcription factor IIH subunit 1)

GO term: nuclear thyroid hormone receptor binding
Binding to a nuclear thyroid hormone receptor.
Identifier: GO:0046966
Parent terms: is a nuclear receptor binding
